Organism: Homo sapiens
Source: Probes & Drugs

Targets (7):
- GRIN1 (glutamate ionotropic receptor NMDA type subunit 1): biochemical pActivity 5.06
- GRIN2A (glutamate ionotropic receptor NMDA type subunit 2A): biochemical pActivity 5.06
- GRIN2C (glutamate ionotropic receptor NMDA type subunit 2C): biochemical pActivity 5.06
- GRIN2B (glutamate ionotropic receptor NMDA type subunit 2B): biochemical pActivity 5.06
- GRIN3B (glutamate ionotropic receptor NMDA type subunit 3B): biochemical pActivity 5.06
- GRIN3A (glutamate ionotropic receptor NMDA type subunit 3A): biochemical pActivity 5.06
- GRIN2D (glutamate ionotropic receptor NMDA type subunit 2D): biochemical pActivity 5.06

Compound: LK-2
